Organism: Homo sapiens
Source: miEAA, miRWalk Organs mature

microRNAs (5):
hsa-miR-122-5p, hsa-miR-30a-3p, hsa-miR-519a-3p, hsa-miR-519b-3p, hsa-miR-519c-3p

microRNA set: Polyribosomes
